16484322-SuppTable3
Homo sapiens, Harmonizome dataset GeneSigDB Published Gene Signatures

Study: PMID:16484322
Link: http://genesigdb.org/genesigdb/signaturedetail.jsp?signatureId=16484322-SuppTable3
Set type: PubMedID
Association: gene-PubMedID associations by PubMedID of publication reporting gene signature
Measurement: association by data aggregation

Genes (1325):
NOSIP PKIA RPS19 EIF5 THOP1 SDC3 PIP5K1B CORO1B PPM1A EIF5B DHPS LYST MRPL18 TAGLN2 DDX52 PTGFRN RNF14 BACE1 CHAF1A LAMC1 PPP1R12A PARVA BBS7 IGSF3 VKORC1L1
RAB11A CRYBB3 SLC6A8 SCD5 RNPEP MASTL CCT4 HDHD3 ABCB7 CLPX CDIPT TPST1 MTUS1 SNRPB2 MAT2A COPA HDC NR1H3 WDR6 SGPP1 TCF20 TRIM59 DTNB LAMA1 FADS1
SPTLC1 SHCBP1 TEAD1 RGMB RNF141 PIGS GEMIN6 RNMT CROT PSPC1 GSTA4 NFKBIA RAB11FIP5 SPHK2 ILF2 CLTC PPP1R15B RANBP1 ASAH1 GMNN PDE8A PGM2 MCM7 PUM2 CAPZA2
AMPD3 GTF2I NISCH DIABLO ASB13 EGR1 PMM1 SDHA IPO9 XPO1 SLC9A9 EIF4E2 CHEK2 TCOF1 BTG1 FBXL20 DLGAP4 TRIM8 XBP1 BIRC6 BICD2 ZMAT2 SMAD3 ACTR2 PABPC1
FLNA PSMA5 ITM2B CHAF1B PSMB4 EDEM1 ERN1 ITPK1 MFN1 RGS10 ITGA6 SLC29A1 RBBP7 ATF1 GGPS1 AMHR2 SDCCAG8 PSMD2 ALDOA MRPS17 MAGOH EIF4A2 EVI5 ZNF503 UBE2C
MCM6 MAPK3 COL18A1 HDLBP SLC16A2 UBQLN1 TTLL4 SENP3 FBXW11 LSS SLC39A7 GNAS ARRDC3 MRPS25 CD164 NFIX CLTA PPP1R14B TCEAL9 RIOK3 NDRG2 GNAI2 C1GALT1 CSNK1E SH2D4A
PABPC4 BET1L IMPA1 RAD21 LGMN NAP1L4 ATP11B MTA3 SQSTM1 ACIN1 NUSAP1 BTG2 ANTXR2 EZH2 MVP PHTF1 CLK1 IZUMO1R TOP2B SENP6 SAT1 PIK3R1 RERE ACSL3 TFRC
PANK3 GFPT1 FBXO38 CAPN7 CCNH RHOU CHIC2 NUCLEOLIN UBE2D3 POLR2G NFAT5 MFN2 TAF12 CSE1L UPP1 MAN2A1 CDC42SE2 CKS2 DBNL CPNE3 FDFT1 HMOX1 PPP1R13B BRCA2 TRIM14
EIF4G3 FGFRL1 TEX10 MORF4L1 ANLN GRB2 TNPO1 TK2 RABGGTB AK4 PPP1CC AP2S1 ARPC3 PTPA ISYNA1 CPD BCAP31 PINK1 MELK MTDH PAFAH1B1 RNF10 PHACTR4 EXOSC8 GCLC
DNAJB9 PAICS P2RX4 USP9X SLC6A6 KITLG RPS20 POGLUT3 SMARCA5 DNAJC11 RUFY1 NIF3L1 CXXC5 LRRC1 MEN1 MRPL32 AKT2 MAPKAP1 LUC7L RRM2 MBNL1 MORF4L2 RCHY1 ALAD MAN1C1
HOMER1 TWIST2 VPS28 AUP1 CTBP1 MYLK TEX2 PLAT NLK P4HA2 DDB2 MAPK14 CDV3 DMTF1 PARK7 LY6G6C AP1S1 RPL13A B4GALT1 DHX36 RPAP1 PPAT PHIP MAP1LC3A CST3
CASP6 DDX54 NDUFB5 ZNF25 SPP1 SCARB1 CCT3 PTHLH BUB3 LIMD1 H19 RAD51 DHX15 SCOC G6PC3 ZDHHC3 YTHDF2 TIMP3 IDH3G RAC1 ADPGK PCBP2 TRAM1 CDC42 EIF2S2
DHCR7 MXD4 PITRM1 ARMC1 TPM3 GUK1 NUBP2 TESC TFG SLBP RHOB LRRC28 RGL2 PSMC3IP PCDH7 PSPH ATP5F1A FOXN4 SPARC DTNBP1 NT5C CDK9 NEK7 LMCD1 SSRP1
MPP1 IPO11 DENND2B GANAB RPL10 GARS1 ZFR RAN POLR1F IDI1 PDCD10 CCAR1 ELOVL6 PAM EIF2B4 NDRG1 ACSL4 MSMO1 PPP2R5C YWHAQ DDOST SCNM1 RALY SLC35H1 PSME1
NDUFS5 GLCE RBL1 SFXN1 TATDN1 USP34 PSMD5 PURA STAR RAB18 MYO1B HS6ST2 PCM1 RRM1 CENPA CLIC1 GSTO1 RPA2 HIPK1 SGO1 JPT1 ATP6V0D1 PRDM10 EML2 UQCRB
TCN2 NDFIP1 UNG S100A6 BAG1 RACGAP1 MAOA STAU1 HMGN1 GTF2H4 DNMT3A RAB6A RAD18 TPK1 COL6A1 PPM1D SNRPB VAMP8 SDHB KRTCAP2 CRK RNF38 GORASP2 STX7 RBBP9
PHF7 ALAS1 YWHAG MTCH2 RCOR1 BCAT1 BCAR1 BLOC1S1 PRKRA ENTPD7 RPL23 VRK3 PRKCD RAF1 PHAX PPID HDGF TAPBP OPA1 SNX3 SLC20A1 SLC15A2 CAPN3 PRDX3 CCNDBP1
POLE4 ECM1 TMPO JADE1 SGTB POLE EEF1E1 TBP PCYOX1 B2M DAZAP2 ANXA7 SFMBT1 CLN6 TIMM8B MAZ CHUK SERPINB9 IFRD1 MDH1 DHRS1 FKBP8 CAPG TOMM20 AXIN1
ELOA MSRB3 SNX19 MRPL15 COL5A1 BPGM GTF2H1 CREB3 CDCA4 SPART ANAPC1 ARPC2 FLRT2 PTPN2 LAPTM4A NDE1 TAF9 SRP68 ZFYVE21 MRPS18B PDCD6 ZFP91 BLVRB APPBP2 TAX1BP1
CTDSP2 SRP19 SRP14 ZCCHC9 PCNP NFE2L2 MRPL3 PVR DDHD1 COX7A2 PROCR YWHAH SDHC MSRB1 DCN NFX1 FANCG RRS1 MAP2K3 CAT PLPP3 ACTB ELL EIF4E H1-0
ESD TNC OSBP LAMP2 MYL11 GTF2F1 CILP2 GLG1 PLOD3 ABHD2 COPS8 TUBB RNF121 ABCB8 CRTAP ADGRA3 TRIM41 CRYZL1 SF3B2 VDAC1 CCNB1 MAP2K7 SDCBP AKR1A1 SHMT2
MTPN MOV10 SF3B3 PARP1 DAD1 RAB12 ELL2 RPL3 DNAJB4 SCYL1 NDUFS8 FCHSD2 YWHAZ GSTM2 POLD3 ARMCX1 MRPL11 MRPL20 RFC3 ZBTB20 INCENP DNAJC3 USP53 MYO10 PPP4C
YWHAE SCP2 FKBP3 ARF6 LRP2 CCNG1 HMGCS1 CENPB IPO7 PSMC2 ATF4 SNX10 DPEP3 WDFY3 MTA2 RBM14 SMAD4 WNT2 COL4A2 LARS1 SESN1 STX4 RGS11 OXCT1 ASXL1
ARPC4 RABL3 SMPD1 PRUNE1 PCNX1 IDH2 STK3 EIPR1 TXNDC2 RNF103 LMNA NUP205 NCBP2 RIF1 DDX39A SLC27A4 GALNT1 TIMELESS NUPR1 HMGB1 ETNK1 PSMA6 HDAC1 NR5A1 BCKDHA
FNBP1L ANAPC2 KIF2A CLIC4 ABHD4 IFNAR1 RAB3B SLC4A7 CEPT1 ATP6V1H EGLN1 FOSL2 CBX1 GLB1 ALDH1A1 ATP5ME CHD9 MSH6 RTEL1 RSU1 PGRMC1 CTSL SLC25A11 HSD17B12 ANXA6
KLHL5 AACS SMO NFE2L1 GMPPA ANTXR1 EMD DHX40 JTB SENP2 UBE2A SYPL1 DDX17 FECH OSBPL6 PTBP2 CASP8AP2 SERF2 TTC1 MCM3 HPS1 COL4A5 DPP3 PTP4A1 PAPSS1
FEM1B PRDX5 DDAH2 AK7 FUCA1 ADAMTS4 CTSH SNAP91 RASSF1 PIGQ CKS1B ADPRH SLC30A9 SIN3B COPS2 KHDRBS1 IGFBP3 CSNK2A1 ABCA3 GNPNAT1 ACBD5 NDUFS2 RPL32 RPS6KA3 CNIH1
FTH1 PPRC1 PLCD3 AASDHPPT CDKN2C KIF23 PFKFB3 RPA1 KMT5B NIT2 COX6B1 RERG ALDOC ABCC5 FUBP1 DDX3Y CRY1 EVC2 KIF22 NEXN NECTIN1 PRDX4 CCND3 RNF2 PHKB
ACAT1 CS CAPZA1 STRAP RBMX PRKAB1 PAK2 ARSA PSAP AZI2 TNFRSF12A NR3C1 CLOCK BCL10 NETO2 STAM2 ZYX CACYBP STK25 PPP1CB PDE2A SMARCC1 PPIB ABCE1 CCND1
SLC2A1 PBK FDXR TBC1D8 RBX1 NUP88 RNF128 CLCN3 COMMD3 ARPC1B YBX3 SCAMP4 UBTF BCKDK CAV1 RRAGC DNAJC13 PFKL RBBP4 SOAT1 HSD3B1 CRCP FTL DAP3 USP30
ADCY7 ATP5MG TRAPPC6B MAP2K2 ZFP36L1 MRPL21 KARS1 ZNF622 SIDT2 PTBP3 RPL23A RBM19 GPSM2 DHX37 RAB13 M6PR MATN2 B4GALT7 SCT MAD2L1 POLR3F CAB39 MTCH1 POFUT2 PLA2G7
IGF2R EVL CCPG1 RBM7 MRPL10 PSMA2 SSH2 UBE2R2 H6PD TOMM22 PMF1 PTN ILF3 NEU1 OLFM1 GKAP1 EXTL3 SLC25A3 AGT PBX1 DPF2 AK2 ACAD8 CHD1 FMR1
SAFB2 MAD2L2 IDH1 TOP2A RNF130 PNPLA2 TFDP1 KPNA2 ETV5 LDLR HS3ST1 SUPT5H MVD SMOC1 CALU WDR13 LUC7L2 WDR1 CNOT9 FLNB SGTA ZNF367 ZBTB35 CKAP4 PHF3
HMGB2 MYADM GSTM4 OSTF1 MAPK8 RB1CC1 MAP2K1 H2AZ1 YPEL5 RNF11 PRKAR1A RARS1 NUP37 AVPI1 RAB11B PREP LAPTM4B GOLGA4 LGALS9 STK39 CTTN PRIM1 LRP1 GNAQ PCOLCE
MNAT1 ZBTB18 TERF2 SEH1L NBR1 UBL3 RAB14 ARHGAP6 GLA MRPL12 PTP4A3 RPS27L JUN TIMM50 MC2R SRP9 CCNB2 NCOA1 MRPS10 ATP1B1 UBE2H VPS11 KIF2C GOSR1 PPP1R9B
RPL29 SPOCK2 EIF2S3 CCNF MARS1 CDC5L TPM4 C1D PRKAG1 EIF1AX ANXA2 PTPRG ELOVL5 APRT USP22 ATP5MF BNIPL ETFA MTMR6 PBX3 SRM ACTR3 HEXB WWP1 GNB1L
TCF19 PSMB1 TANK TRIP12 MCL1 DDX27 NFKB1 CDH1 RDX MARCKS NET1 CACNA1D IFITM2 SEC61A2 RPS8 PRR3 PCSK5 CSNK2A2 MRPS18A SPAG5 CAPN2 SERPINB1 PKM GRHPR COPS6
EEF1D TEX14 PDCD6IP CNN3 ERCC1 MTHFD2 LGALS1 FOXJ2 TACC3 ADH5 CIAPIN1 ITGB1BP1 EIF4G2 SNX2 CNN1 MRPL51 KPNA1 SNRPE BLCAP TST TEX261 STRN4 CENPH GLS SERPINB6
ACP1 MAPKAPK2 SMARCE1 KAT8 AURKB BIRC5 PPIG DSTN EYA3 MAP2K4 TROAP EPHX1 KIF5B PSEN2 AGL CETN3 CSF3R NRF1 ALDH9A1 PSMB7 MSN CUL2 ADD3 HSPD1 SLC24A3
KIN HLA-A VCL CDK2AP1 SLC25A13 CISH STAT2 CDC20 ELP5 NRDC P3H3 SLC22A5 GMFB NUP43 PPP1R8 RPL27A PHB1 MAP7 GALNT10 RDH11 SLC16A1 EFHD1 ATP5F1D GHITM RAB7A
TULP3 HIP1 CEMIP2 SELENOS SSR2 ING5 NICN1 DDX3X EIF4ENIF1 NMT1 SUCLA2 NARS1 ATP6V1B2 NRAS NDEL1 AP3B1 SLC25A1 SSR4 DRG2 DDX20 DEK LPP ELP3 PNRC2 PTGER4
MICAL3 C1RL LYNX1 ESPL1 HMGCL CD81 HSPB8 LZTR1 ATP6V0E1 INSIG1 PSIP1 PTMA NAPA USP33 CCNA2 GDI1 NIPSNAP2 CPEB4 MAT2B PTTG1 GPX1 TGDS RPS21 BZW1 PICALM
SCARB2 DNAJA1 CKAP2 TAF13 MAPK8IP3 ANAPC5 POLE2 NASP MCFD2 RPS15A SMOX FAU WDR7 CCNL1 ARF1 SENP1 EWSR1 PGAM1 SLC25A30 ZNF761 BRD3 TPR BCAT2 USP32 SMARCD2
PPP2R1A ULK1 PFAS CPSF6 RPS3A RAB1B SLC1A5 BZW2 PSMA4 XPOT COPZ1 GSN TRIM33 ARPC1A AAAS TNIP1 FGFR2 HMGCR IDH3A PRKAR2B SH3BGRL3 POR APP BUB1 PFKM
HSPB1 CTSB NEDD8 SLC38A2 NR1D2 RAB5A EPRS1 FKBP9 BAZ2A GSTM1 SDC1 PSMD10 P4HB ADGRG1 SLC71A1 RBM22 FOXM1 HPS4 SS18L2 SSBP3 BBX RPL7L1 ATP1B3 PSMC5 TCF12
NFIC ZWINT POLD1 IL6ST SIRT2 USP16 SLC39A14 RIOK2 RNF4 SQLE KLF4 FGFR1 NPM1 FUBP3 AP3S1 CDK2 SAFB NSF AP3D1 CHORDC1 CDCA7 PTTG1IP NONO TINF2 GALM
RUVBL1 RTN4 TMSB10 ST13 BNIP3 SLC25A17 USP29 RPL12 FBXL6 NKIRAS1 MFGE8 MRPS23 ARL1 RBM18 ACAD9 RPA3 ATP6V1E1 KCMF1 CLU ATRNL1 CDK5RAP2 GSS CSTB ZNF639 GNA13
RNF111 CDK8 UXS1 SLC35A5 SCMH1 RGS12 DENR RAD23B OTUB2 SLC49A4 PAK1IP1 LANCL2 TPD52 BUB1B DTYMK LIG1 ATP6V0B SUV39H1 ATPAF2 TXN ASL OSBPL2 ACTR10 PKP4 ASNS
PON3 SNAPC3 NUP155 GSTM5 PDGFA KPNB1 PSMC1 XPR1 GDAP2 HMGB3 NCOR1 SEPTIN2 POLR2H LDB1 PELI1 IFITM3 PRKX ARPC5L PSMB3 PTP4A2 VAPA EXOSC1 EXO1 QARS UCP2
NDUFA10 CCNC GAS5 TM7SF3 MUTYH UHRF1 CD44 ACADM PPM1B FNTB TIMM17A CDCA5 CSRP2 CTH KIT PECAM1 DDX1 MYO1E ARHGAP19 UBL5 RNF20 STARD13 LRPAP1 ADCY9 DBT
PDE6D NUDT5 GATA2 HK1 GTPBP2 NKIRAS2 TLE6 RANGAP1 RPS15 SEPTIN7 PPL MICU1 CTPS1 LIN7C RPS4X MAP1LC3B UCHL5 LRP10 CAMK2G EIF4A1 WHR1 DYSF ST7 API5 PTK2
NECTIN3 NFATC2IP PXYLP1 KLHL9 ZBED3 PPP3CB CFDP1 MDM2 UQCRH KLHL2 CAMK1 ZFPM2 TUSC3 CCNL2 FZR1 MFNG TIMM17B TUBB3 ALG5 CDCA8 HIPK2 SELENOK CUL1 ARL6IP1 EEF1A1
SEMA6A ERCC4 DCTD SUCLG2 SDF4 NDUFV2 FBXL3 CTSZ USP1 TRIM28 TMEM14C AARS1 WNT4 ATP6V0C NEK2 CERK TSG101 HIPK3 EHD4 DNAJB6 SULF2 TRAPPC1 PRKCSH SNAPC1 LMNB1
